pantothenate kinase activity
Canis lupus familiaris, Gene Ontology annotations

Catalysis of the reaction: ATP + pantothenate = ADP + D-4'-phosphopantothenate.

Identifier: GO:0004594
Parent terms: is a kinase activity; is a phosphotransferase activity, alcohol group as acceptor
Aspect: molecular function
Evidence codes: IBA biological aspect of ancestor; IEA electronic annotation

Genes annotated directly (3):
- PANK2 (pantothenate kinase 2): enables, IEA
- PANK1 (pantothenate kinase 1): enables, IEA
- PANK3 (pantothenate kinase 3): enables, IEA

Shown not to apply (1):
- PANK4 (pantothenate kinase 4 (inactive)): enables, IBA
